# L-glutamate transmembrane transport

Organism: Pseudomonas aeruginosa PAO1
Source: Gene Ontology annotations
Aspect: biological process
Evidence codes: IBA biological aspect of ancestor; IEA electronic annotation

The directed movement of L-glutamate across a membrane by means of some agent such as a transporter or a pore.

Genes annotated directly (1):
- gltS (glutamate/sodium ion symporter GltS): involved in, IEA; IBA

Identifier: GO:0015813
Parent terms: is a L-glutamate import; is a L-alpha-amino acid transmembrane transport
